GO term: cholesterol transport involved in cholesterol storage
Species: Xenopus tropicalis
Database: Gene Ontology annotations
Description: The directed movement of cholesterol into cells that is part of their accumulation and maintenance.
Identifier: GO:0010879
Parent terms: is a lipid transport involved in lipid storage; is a cholesterol transport; part of cholesterol storage
Aspect: biological process
Evidence codes: IBA biological aspect of ancestor

Genes annotated directly (2):
- LOC101733674 (stAR-related lipid transfer protein 4-like): involved in, IBA
- stard4 (StAR related lipid transfer domain containing 4): involved in, IBA
